microRNA set: Set
Species: Mus musculus
Database: miEAA, miRTarBase mature

microRNAs (7):
- mmu-miR-1192
- mmu-miR-194-5p
- mmu-miR-325-3p
- mmu-miR-329-3p
- mmu-miR-362-3p
- mmu-miR-466i-3p
- mmu-miR-495-3p
